Organism: Homo sapiens
Source: ChEA3, Enrichr query co-occurrence library
Content: the 300 genes that most often appear with the factor in gene lists submitted for enrichment analysis

Co-occurring genes (297):
AURKB, EOMES, DLEC1, TBXT, TINAGL1, HHAT, FOXA2, ATF3, EGR1, CXCR4, NCOA3, LRIG1, GBX2, FST, CYP26A1, RGS18, LEF1, SOX17, HOOK1, PRDM1, LEFTY2, GATA3, PTP4A3, BHLHE40, LHX1,
DDR2, HAND1, LOXL2, OTX2, BMP2, GATA4, WNT3, NPPC, SERPINB8, SP5, MSX1, DTL, FMO4, CDX2, GSC, MYB, GATA6, TGFB2, SGK3, LMX1B, CACNA1A, LGALSL, FOXC1, OSER1, ESRRG,
PLXNA2, CADPS2, MMP25, HEY2, SOX9, FOXQ1, FOS, MSX2, DKK1, KIF26B, IGFBP5, UBE2T, HLX, FGF8, CDKN1A, BTG2, CXCL10, FOXA1, RORA, CDK5R2, LGALS12, HAS2, ELF3, LMX1A, SOX2,
DUSP4, EGR2, DLK1, VSIG2, SERPINE2, LHX9, NR5A1, SNAI1, LPAR1, ITM2C, PLPPR3, SATB2, MRTFA, COLEC12, MELTF, TCEA3, EVX1, POLR2D, HECA, KRT19, DUSP5, COLEC11, PAX6, PITX2, FRZB,
JUN, TBX3, KLF5, LEFTY1, TFCP2L1, EFNA2, DLX2, CCN1, PXDN, IRX3, SOCS3, NR4A2, TENT5C, LIN28A, FZD9, CCND2, CHD6, MLF2, SOAT2, GAL, COL13A1, KRT18, FANCA, LAMC2, POLR1B,
NR5A2, NTN1, NOG, TBX21, SP8, KDR, PRRX1, KLF4, DSP, GFI1, TMEM163, EN1, NKD1, RSPO3, ALX1, SOX18, POU3F1, IGFBP3, CCL2, EPHA2, LMO2, SMIM29, DUSP10, LGR5, CYP21A2,
HMCN1, KIF14, NPAS2, ID1, PSMA7, CXXC1, PDPK1, RCSD1, MNX1, EBF3, IRF1, ANKRD1, SLCO5A1, RXRG, MOCOS, JPH3, JUNB, PROX1, CRABP1, CDH2, FGF17, NELL2, RGS2, CHEK2, EBF1,
C1QTNF1, EPAS1, IER3, FOXF1, SERPINE1, LHX2, PCDH8, GAD1, ALX4, ACTA1, FOXB1, COL5A1, MAFB, POU3F2, ZIC3, NR2F1, MYC, TFAP2C, CNIH3, FEV, ALPL, SLC6A2, PAX3, CDCA8, PKN1,
HMGA2, SOX11, IGFBP2, PBX1, IHH, RUNX3, CDH11, NODAL, EGLN3, LAMB3, IRS1, PDGFRA, NPTX2, CDX1, MESP1, WNT6, LHX4, CRABP2, ETV4, ZIC2, COL2A1, PAX5, HES2, HOOK2, HOXA1,
ADM, CAVIN1, EDN1, ISL1, SHISA2, SLC47A1, GDF15, VASH2, HOXD9, LHFPL3, PHOX2A, HMGB2, LIPG, KLF6, SALL3, NFATC2, PCDH10, SFRP2, WNT4, CAV1, ETS1, COL1A1, GATD3, HOXA7, CCN2,
GLI2, INHBB, EPHX1, NR4A3, EGFR, MEIS1, DACT1, IRF4, POU4F1, NFATC1, MSC, GATA5, LGALS13, COL4A2, FGFR1, GPRC5C, KRT8, EEF1A2, EYA1, FZD7, EFHD1, BATF3, CREB3L1, INSM1, TBX15,
HOXB3, BCL11B, EGR3, EGFLAM, EPHA4, LGR6, RGS4, DLX1, TBX1, APLNR, PTGS2, WT1, CITED4, GATA2, CD34, SHOX2, EN2, PDZRN3, CDH15, KLF2, MAF, FOXC2

Transcription factor: MIXL1 (Mix paired-like homeobox)
